# FMNL3

Organism: Homo sapiens
Source: miEAA, miRTarBase mature

microRNAs (77):
- hsa-miR-196b-5p
- hsa-miR-6731-5p
- hsa-miR-335-5p
- hsa-miR-211-3p
- hsa-miR-4434
- hsa-miR-3928-3p
- hsa-let-7g-5p
- hsa-let-7f-5p
- hsa-miR-4733-3p
- hsa-miR-5699-3p
- hsa-let-7i-5p
- hsa-miR-29a-3p
- hsa-miR-6748-3p
- hsa-miR-548bb-3p
- hsa-miR-4257
- hsa-miR-29b-3p
- hsa-miR-3649
- hsa-let-7e-5p
- hsa-miR-548at-3p
- hsa-miR-593-3p
- hsa-miR-4500
- hsa-miR-7160-5p
- hsa-miR-1537-3p
- hsa-miR-548ay-3p
- hsa-miR-6818-3p
- hsa-miR-20b-5p
- hsa-let-7c-5p
- hsa-miR-6828-5p
- hsa-miR-6753-5p
- hsa-miR-17-5p
- hsa-miR-20a-5p
- hsa-miR-6130
- hsa-miR-4421
- hsa-miR-125b-5p
- hsa-miR-6129
- hsa-miR-8085
- hsa-let-7b-5p
- hsa-miR-93-5p
- hsa-miR-6895-3p
- hsa-miR-4510
- hsa-miR-4538
- hsa-miR-106b-5p
- hsa-miR-7113-5p
- hsa-miR-2278
- hsa-miR-6878-5p
- hsa-miR-6873-5p
- hsa-miR-1-3p
- hsa-miR-548d-3p
- hsa-miR-4458
- hsa-miR-196a-5p
- hsa-miR-4468
- hsa-let-7d-5p
- hsa-miR-182-5p
- hsa-miR-6090
- hsa-miR-548z
- hsa-miR-3915
- hsa-miR-671-5p
- hsa-miR-4516
- hsa-miR-6845-3p
- hsa-miR-548h-3p
- hsa-miR-4453
- hsa-miR-98-5p
- hsa-miR-6133
- hsa-miR-6746-5p
- hsa-miR-3622a-5p
- hsa-miR-5579-3p
- hsa-miR-2467-3p
- hsa-let-7a-5p
- hsa-miR-548ac
- hsa-miR-5703
- hsa-miR-155-5p
- hsa-miR-6079
- hsa-miR-564
- hsa-miR-6127
- hsa-miR-6838-3p
- hsa-miR-519d-3p
- hsa-miR-29c-3p
